microRNA set: GO2001179 regulation of interleukin 10 secretion
Species: Homo sapiens
Database: miEAA, miRWalk GO mature

microRNAs (1):
hsa-miR-335-5p
